OE33
Homo sapiens, Enrichr library DepMap WG CRISPR Screens Sanger CellLines 2019

Set type: genes whose CRISPR knockout reduces the fitness of a cancer cell line
Resource: https://depmap.org/

Genes (267):
DEFB103A, PPP1CA, YWHAE, CDK2, IMMP2L, OLA1, WDR48, ABHD13, BNIP3, DYNLL1, RNF4, CAPZA2, NDUFB10, SUGT1, PPP3CB, JUP, JUNB, MAGOHB, METAP1, PFN1, PELO, WDR46, HNRNPM, IMPDH2, PDAP1,
SLC4A7, KIF14, SPANXC, TYMS, H2AC19, SURF6, UQCRQ, CRIPT, BORA, RIC1, CAD, NHLRC2, TAX1BP1, CTAGE1, NXT1, GMNN, MYSM1, MTHFD1, NDUFS2, VMA22, TVP23C-CDRT4, CIT, FERRY3, UBA5, MPHOSPH6,
LYPLAL1, SLC38A6, CACNG3, NDUFC2, TCEAL9, KRT33A, UBE2H, CNOT9, UQCR10, IPO7, ALG13, SLC7A5, KRTAP4-8, NT5C3A, HSF2, SKA3, RAB10, CCNC, KANSL1, AMD1, HSPA13, NEK1, DDX51, VPS16, PTK2,
FAM220A, PPP4R2, CSTA, H2AC20, DNAJC9, DNAJB6, ZNF486, CAND1, TOE1, RAB6A, SUCLA2, PSG11, FBXO11, YEATS4, LAGE3, FCHO2, PFDN1, NDUFAF1, PPP2CA, BOLA3, MPI, BLM, STAM2, PLA2G10, ZMAT2,
RAD9B, ZNF431, NUCB2, NSMCE2, SUPT4H1, RPL9, IFNA4, MIX23, PPP2R2A, SDHD, HUS1, INTS10, TRPM7, IFNA21, NDUFAF5, FOSL1, COX19, UFM1, H2AC18, FAM133A, RCOR1, AGR3, CYTH3, ISCA1, A1CF,
VMA21, TIPRL, COIL, GTF2IRD2B, ESCO2, SPANXN3, XCL1, NCKAP1, WDR7, RNF24, PHGR1, PDHA1, ARFRP1, SPANXA2, PIK3CA, METTL15, RPRD1A, ADAR, PSMC5, NIT2, ISCA2, CEP44, NADK, DHODH, RDM1,
DPAGT1, SCAP, PSMD8, AHCY, UGT1A5, RGS13, ITGAV, KIAA1143, NDUFA5, DYDC1, EMC7, RWDD4, CACNG2, ARHGAP11A, KRTAP5-3, XRN1, UFC1, VPS4A, TIPARP, RTRAF, GNG11, MED8, COX7C, GTF2H4, SPTLC2,
MRPL45, MED12, DDX3X, GGNBP2, MCMDC2, STXBP3, VCX2, DAP, CFAP20, NAMPT, UPK3BL1, ZBTB41, EZR, LRRC28, RPRD1B, TUBB4B, IFT81, MET, ICE2, GFPT1, LUC7L2, SGF29, NAE1, DCUN1D4, STX4,
THG1L, MED23, TFB2M, POLR1E, MRPL30, PCDHA8, FRG2C, TPRKB, IDH3A, MAP2K4, ZNF528, CFAP47, PTP4A1, MKLN1, MAP1LC3B, SLC3A2, ASCC3, FPGS, GOLGA6B, TAF8, MOB4, STAMBP, PFAS, ANKMY2, FTSJ3,
VHL, ARPC2, EFR3A, MTMR2, BIVM, FDPS, POLR1D, TFDP1, DHPS, DNM1L, MYH9, FAM91A1, CMC2, NDE1, CSNK2A1, CMC1, SCAF1, LLPH, GRAMD2B, SLC7A1, VPS35, CCNB1, AP3S1, RGPD2, FAM133B,
GBE1, WDR73, KRTAP9-2, PPIE, SUMO2, FCER1A, CYFIP1, CMTR1, RNASEK, DEFB129, PGM3, NPEPPS, DNAAF10, TRIM48, IQCB1, MATR3, CYP2C18
